Organism: Homo sapiens
Source: ChEA3 tissue library, retina
Content: genes co-expressed with the factor in samples of this tissue

Co-expressed genes (300):
TMPRSS4, MARCO, SCEL, MUC21, KIAA0040, RP11-380D15.2, VGLL1, ABCA12, CXCL17, APOBEC3A, TP63, CERS3, UPK1B, TNS4, LYVE1, FAM20A, CHI3L2, BCAS1, FAT2, CBLC, KRT15, ETNPPL, MPZL2, ADH7, CCL21,
MMP10, SLC34A2, CEACAM6, CLCA2, CLCA4, GJB2, XDH, EVPL, COL17A1, ESRP1, TACSTD2, DMRTA2, MYOC, APOD, ANGPTL7, IL20RB, HCAR2, KRT12, CALML3, KRT5, KRT24, PLA2G2A, AQP7P5, ST14, GJB6,
AQP5, CRYBA1, MLANA, CEACAM5, SERPING1, LAD1, MIP, LYPD3, IL1RN, KERA, LGALS7, CFB, FMO2, CCL23, CRYBB2, UPK3BL1, CRYBA2, CHI3L1, BFSP1, TMEM100, GJA3, EMILIN2, MUC22, KRT3, HCAR3,
TMPRSS11D, COMP, CRYGS, FOXE3, DSG1, CRYBA4, S100A14, HCG22, RARRES1, IGHV4-55, IFITM1, CRYBB3, CSTA, PTK6, CD209, MUC15, PROM2, AGR2, HSD11B1, TRAV28, GJA8, BFSP2, RP11-539E17.3, C1orf116, GPR15LG,
FAM3D, KRT13, SCUBE1, OR7C1, IGHV1-58, CRYBB1, CLDN8, BNIPL, CD163, EHF, MMP27, SLC6A14, ALOX15B, TNXB, RASSF6, GPHB5, PRRG4, RBBP8NL, DSG3, POF1B, PITX2, MMP3, YWHAEP7, KRT16P4, TTC22,
LIM2, STEAP4, F5, SULT2B1, VIT, SYT8, BICDL2, IRF4, RP11-123J14.1, TGFB3, ZNF750, PRELP, LGSN, CCDC140, NECTIN4, ZNF970P, CALML5, CCDC69, IGHV1-45, IRF6, ALDH3A1, RGS2, TMEM273, ITGB6, BLNK,
AEBP1, MYH11, TSPAN1, TMEM114, RP11-244E17.1, CAMP, C1QTNF1, S100A9, PPL, GNA15, OPTC, HP, ELF3, SAA2, RP11-552J9.1, NTN1, DSC3, KRT14, MRC1, CAPNS2, RSPO4, SYNPO2, AL031664.1, TNFSF10, SAA1,
CH17-262H11.1, CYTH4, WNT7A, PIGR, GJB5, MFSD6L, PLD1, SCNN1A, SCNN1G, DKK4, CRISPLD2, FGFBP1, AQP3, SERPINB11, LGALS7B, OR4A16, UNC93A, SLC13A4, SEC16B, P2RY14, PLVAP, CSF3, PID1, SIGLEC1, SLPI,
OTOP2, FMO1, FOXC1, DCN, APOL1, GBP2, CRNN, SERPINB3, RP11-597M17.2, CRYGB, KLK8, DSP, CEACAM4, PERP, S100A2, MSMB, DUOXA1, FMOD, IGHV3OR16-8, BTBD16, NAMPT, FOLR2, OVOL1, PPP1R12B, OR4A12P,
GGT6, PCK1, IRAG1, KRT16, LY6D, DEFB4A, PI3, PGLYRP3, CRYGD, SCARA5, TGM1, FKBP5, RAB28P3, TRIM29, LENEP, EDN3, PRX, SIGLEC12, VAMP8, RP11-511B23.4, SPRR3, SPRR2D, UGT1A3, CPAMD8, B3GNT3,
EMP1, CHRM3, DEFB4B, KRT6B, CRCT1, ISLR, SPRR2A, MPZL3, SPRR1A, OR7H1P, GPR87, SPRR1B, HGD, KRT6C, KRT6A, KRT4, SPRR2E, MT1CP, DSC2, BMP5, TRBJ1-4, CTC-518B2.8, CH17-212P11.5, IGHV3-65, LSP1,
LEPR, AOC2, AOC3, ADGRG2, CXCL14, IL18RAP, ARHGAP40, RHOU, ERICH5, SPRR2B, SIGLEC7, KRTDAP, KRT17, FP325317.1, BOLA3P2, CLDN4, VCAM1, TRAV8-4, GRHL3, PAX3, GRP, FIBIN, FABP5P7, RP11-96J19.1, KRT223P

Transcription factor: LMX1B (LIM homeobox transcription factor 1 beta)
